# ZNF43 (zinc finger protein 43)

Organism: Homo sapiens
Source: ChEA3 tissue library, heart
Content: genes co-expressed with the factor in samples of this tissue

Co-expressed genes (300):
ZNF107, ARID2, ZNF681, ZNF714, ZNF708, ZNF551, ZNF678, NUP155, ZNF519, ZNF124, ZNF254, HELLS, ZNF85, BRIP1, ZNF660, REST, MPHOSPH9, ZNF625, FAT3, XRCC2, RBM12, MCM8, ZNF92, SUV39H2, ZNF737,
ZGRF1, MEIS1, CCDC138, ZNF730, ZKSCAN2, ZSCAN12, FIRRM, CBX5, ZNF207, E2F5, TIAM2, RAD54L2, QSER1, ANAPC1, TMPO, ASXL3, FLVCR1, RP11-255H23.2, GSTCD, NUP50, ZNF141, STRBP, POLD3, H1-3, CPSF6,
TOPBP1, ZNF138, DNA2, TET1, LRP6, RBL1, ZNF195, ZNF93, SFPQ, LIN54, U2SURP, RFX3, ZNF850, NUP153, SMARCAD1, FANCD2, DENND11, ZNF732, ZNF571, FAM169A, ZNF462, N4BP2, POU2F1, ZIK1, DTL,
RFC3, SLX4IP, RBM26, STOX1, SP1, MRPL42, PRKDC, UTP20, ZNF608, FUBP1, STIL, CPAP, MIS18BP1, CCDC14, NCBP3, ZNF268, MCM10, DCC, CCNT2, ZNF644, TPM3P9, NCAPG, ZNF552, KIF18A, MIER3,
KIF15, ZNF721, ESCO2, SCML2, LIFR, MSH6, CEP152, POLE, RNFT2, ICE2, CENPC, WNK3, NRIP1, ZMYM4, ZNF852, PRR14L, USP51, GEN1, SMAD2, ZNF134, NUP160, ZNF543, CTTNBP2, FBXO5, BEND3,
EZH2, ZBTB8B, CLCN5, SPIN4, ACVR2B, NUP205, NEMP1, ZNF445, GXYLT1, LRIG3, MTF2, XRCC5, ZNF776, DICER1, ATP6V0A2, PDS5B, SETD2, GRIN2B, DDIAS, ADGRV1, HAUS6, FAM227A, ANGEL2, CHEK1, RAD51AP1,
GINS1, ASPM, PELI2, GRK3, PSPC1, WDR35, STXBP4, SMC3, DYRK2, GPATCH2, FAM234B, ZNF480, TIA1, TLK2, ZNF627, FAM111B, NDC1, USP6NL, KDM6A, CNOT1, AGO1, ERCC6L2, XKR5, HNRNPR, ZNF614,
ZNF286A, BTBD3, ZNF28, ZNF606, CENPE, DDX52, RTKN2, CHRNA7, GMPS, BAZ1B, SASS6, MDM4, ZNF623, FZD3, MSH2, KLHL23, MMS22L, EDRF1, CCDC88A, PRIM1, MEX3C, CSE1L, WDR76, DMTF1, ZNF426,
DDX18, CIT, PBX1, KIF24, MSL2, HNRNPU, CDC7, SKA1, BACH2, CSPP1, RFWD3, CCNJ, SENP1, RFC5, BNIP3P17, ZFP62, TET3, SIN3A, ZNF587, CEP162, CEP95, TTF2, MIS12, TIAM1, LGR4,
CNTRL, MCM9, PLCH1, GABPB1, SECISBP2, ZNF595, PARD6B, CCDC77, KIF20B, TTC28, ZNF695, ZSCAN25, ZSCAN29, CKAP5, MASTL, ZBTB34, PTBP2, RBBP8, JMJD1C, SOX11, H2BC9, TOP2A, ZNF35, TCF20, KIAA1958,
ARHGAP19, EMC3-AS1, ZNF430, CENPF, ZNF792, PLK4, E2F2, IPO9, OTUD3, ERI2, CHD8, ADAM22, EPC1, ARHGAP32, ZNF451, UGT8, H3C12, C4orf46, PROM1, SLC16A9, PSMD10P1, FANCI, MBTD1, TRIM33, ZNF431,
MID1, MAGI3, NCAPD3, TRIM36, ZNF121, ABI2, ZNF780A, ZNF521, CIP2A, SLC60A2, TPR, CFAP221, RP11-317B17.4, NIPBL, KIF23, E2F8, ZNF649, ZNF443, KSR2, ZNF549, INTS2, CTCF, IPO5P1, BMPR1A, FREM1
